Disease: Developmental Disabilities (part 2 of 2)
Species: Mus musculus
Database: Rat Genome Database disease ontology annotations
Description: Disorders in which there is a delay in development based on that expected for a given age level or stage of development. These impairments or disabilities originate before age 18, may be expected to continue indefinitely, and constitute a substantial impairment. Biological and nonbiological factors are involved in these disorders. (From American Psychiatric Glossary, 6th ed)
Identifier: DOID:9008086
Synonyms: Child Development Deviation; Child Development Deviations; Child Development Disorder; Child Development Disorders; Child Development Disorders, Specific; Developmental Delay
Parent terms: is a Neurodevelopmental Disorders
Child terms with annotated genes: AGAT deficiency (1); Ogden syndrome (1); succinic semialdehyde dehydrogenase deficiency (1); 3MC syndrome 3 (3); periventricular nodular heterotopia 7 (1); Arboleda-Tham syndrome (3); cerebellar hypoplasia (80); brachycephaly, trichomegaly, and developmental delay (1); developmental delay, hypotonia, and impaired language (1); early-onset epilepsy 2 (1); Zaki syndrome (1); diphthamide deficiency syndrome (4); cerebellar atrophy, developmental delay, and seizures (1); cerebellar atrophy with seizures and variable developmental delay (2); immunodeficiency, developmental delay, and hypohomocysteinemia (1); ICHAD syndrome (1); sideroblastic anemia with B-cell immunodeficiency, periodic fevers, and developmental delay (1); microcephaly, seizures, and developmental delay (2); Bainbridge-Ropers syndrome (1); cerebellofaciodental syndrome (1); AMED syndrome (1); congenital limbs-face contractures-hypotonia-developmental delay syndrome (2); osteosclerotic metaphyseal dysplasia (1); DeSanto-Shinawi syndrome (1); hypotonia, ataxia, and delayed development syndrome (1); complex cortical dysplasia with other brain malformations 15 (1); Siddiqi syndrome (1); Pierpont syndrome (1); hypermethioninemia due to adenosine kinase deficiency (1); Oliver-McFarlane syndrome (1); Cohen syndrome (2); Frank-Ter Haar syndrome (1); Bosch-Boonstra-Schaaf optic atrophy syndrome (1); congenital heart defects, dysmorphic facial features, and intellectual developmental disorder (1); spondylometaphyseal dysplasia Megarbane-Dagher-Melike type (1); KINSSHIP syndrome (1); DEVELOPMENTAL DELAY WITH DYSMORPHIC FACIES AND DENTAL ANOMALIES (1); DEVELOPMENTAL DELAY, IMPAIRED SPEECH, AND BEHAVIORAL ABNORMALITIES (2); Cleft Palate, Proliferative Retinopathy, and Developmental Delay (1); Nizon-Isidor Syndrome (1); Roifman-Chitayat Syndrome (2); DEVELOPMENTAL DELAY, INTELLECTUAL DISABILITY, OBESITY, AND DYSMORPHIC FEATURES (2); Turnpenny-Fry Syndrome (1); DEVELOPMENTAL DELAY, IMPAIRED GROWTH, DYSMORPHIC FACIES, AND AXONAL NEUROPATHY (2); Arthrogryposis, Cleft Palate, Craniosynostosis, and Impaired Intellectual Development (1); Osteoporosis, Childhood- or Juvenile-Onset, with Developmental Delay (1); TRIOKINASE AND FMN CYCLASE DEFICIENCY SYNDROME (1); Rajab Interstitial Lung Disease with Brain Calcifications (3); Pseudo-TORCH Syndrome (3); Developmental Delay with Hypotonia, Myopathy, and Brain Abnormalities (1); Lamb-Shaffer Syndrome (1); Microcephaly, Cataracts, Impaired Intellectual Development, and Dystonia with Abnormal Striatum (1); Growth Retardation, Developmental Delay, Coarse Facies, and Early Death (1); LEUKOENCEPHALOPATHY, DEVELOPMENTAL DELAY, AND EPISODIC NEUROLOGIC REGRESSION SYNDROME (1); Li-Campeau Syndrome (1); Glycosylphosphatidylinositol Biosynthesis Defect 25 (1); KOHLSCHUTTER-TONZ SYNDROME-LIKE (1); CEREBELLAR DYSFUNCTION, IMPAIRED INTELLECTUAL DEVELOPMENT, AND HYPOGONADOTROPIC HYPOGONADISM (1); Faundes-Banka Syndrome (1); DEVELOPMENTAL DELAY, HYPOTONIA, MUSCULOSKELETAL DEFECTS, AND BEHAVIORAL ABNORMALITIES (1)
Evidence codes: IMP mutant phenotype; ISO sequence orthology

Genes annotated directly, continued:
- Echs1: ISO from ClinVar PMID:25741868
- Arhgap31: ISO from ClinVar PMID:25741868
- Lamb1: ISO from ClinVar PMID:25741868
- Lmna: ISO from ClinVar PMID:10080180
- Ift38 (intraflagellar transport 38): ISO from ClinVar PMID:28492532
- Sox6: ISO from ClinVar PMID:25741868
- H3f3b: ISO from ClinVar PMID:25741868
- Slc1a4: ISO from ClinVar PMID:25741868
- Pex10: ISO from ClinVar PMID:25741868
- Acox1: ISO from ClinVar PMID:25741868
- Kmt2c: ISO from ClinVar PMID:22726846
- Asl: ISO from ClinVar PMID:11747432; ISO from ClinVar PMID:12384776
- Rab39b: ISO from ClinVar PMID:25741868
- Arfgef1: ISO from ClinVar PMID:25741868
- Slc29a3: ISO from ClinVar PMID:18940313
- Inpp5k: ISO from ClinVar PMID:25741868
- Lrrc8a: ISO from ClinVar PMID:25741868
- L1cam: ISO from ClinVar PMID:10797421
- Eif2b5: ISO from ClinVar PMID:12707859
- Gnb1: ISO from ClinVar PMID:19344873
- Pmm2: ISO from ClinVar PMID:10527672
- Ush1c: ISO from ClinVar PMID:10973247
- Myo15a: ISO from ClinVar PMID:24033266
- Aff2: ISO from ClinVar PMID:25741868
- Neb: ISO from ClinVar PMID:25741868
- Tmem67: ISO from ClinVar PMID:19466712
- Tmem87b: ISO from ClinVar PMID:25741868
- Atpaf2: ISO from ClinVar PMID:16199547
- Bckdhb: ISO from ClinVar PMID:25741868
- Gatad2b: ISO from ClinVar PMID:23033978
- Grin2b: ISO from ClinVar PMID:25741868
- Haao: ISO from ClinVar PMID:25741868
- Dscam (DS cell adhesion molecule): ISO from ClinVar PMID:28191889
- Otc: ISO from ClinVar PMID:25741868
- Sms (spermine synthase): ISO from ClinVar PMID:25741868
- Aars1: ISO from ClinVar PMID:25741868
- Cdh23: ISO from ClinVar PMID:18429043
- Pex7: ISO from ClinVar PMID:25741868
- Ntrk1: ISO from ClinVar PMID:10982191
- Mpc1: ISO from ClinVar PMID:25741868
- Ppm1d: ISO from ClinVar PMID:25741868
- Gfm2: ISO from ClinVar PMID:25741868
- Slc39a8: ISO from ClinVar PMID:25741868
- Leo1: ISO from ClinVar PMID:25741868
- Smarce1: ISO from ClinVar PMID:23929686
- Wdr37: ISO from ClinVar PMID:25741868
- Cftr: ISO from ClinVar PMID:11280952
- Als2: ISO from ClinVar PMID:32581362
- Cbl (Cbl proto-oncogene): ISO from ClinVar PMID:20619386; ISO from CTD PMID:20694012
- mt-Nd5: ISO from ClinVar PMID:28027978
- Pigt: ISO from ClinVar PMID:24906948
- Hbb-b1: ISO from ClinVar PMID:11830454
- Spop: ISO from ClinVar PMID:25741868
- Zmynd11: ISO from ClinVar PMID:22542183
- Spred1: ISO from ClinVar PMID:25741868
- Jag1: ISO from ClinVar PMID:16575836
- Chrna4 (cholinergic receptor, nicotinic, alpha polypeptide 4): ISO from CTD PMID:20805988
- Tmem161b: ISO from ClinVar PMID:36669111
- Dph2: ISO from ClinVar PMID:25741868
- Hecw2: ISO from ClinVar PMID:23545411
- Upb1 (ureidopropionase, beta): ISO from ClinVar PMID:28492532
- Smarcb1: ISO from ClinVar PMID:23906836
- Nbas: ISO from ClinVar PMID:25741868
- Mmp2: ISO from ClinVar PMID:25741868
- Dchs1: ISO from ClinVar PMID:25741868
- Polr3a: ISO from ClinVar PMID:25339210
- Capn5 (calpain 5): ISO from ClinVar PMID:28492532
- Rft1: ISO from ClinVar PMID:25741868
- Ccnd2: ISO from ClinVar PMID:25741868
- Tspear: ISO from ClinVar PMID:24033266
- mt-Nd2: ISO from ClinVar PMID:28027978
- Slc12a5: ISO from ClinVar PMID:25741868
- Fkrp: ISO from ClinVar PMID:25741868
- Zbtb10: ISO from ClinVar PMID:25741868
- Adgrg1: ISO from ClinVar PMID:15044805
- Fdxr: ISO from ClinVar PMID:25741868
- Wdfy3: ISO from ClinVar PMID:25741868
- Slc30a9: ISO from ClinVar PMID:25741868
- Map3k7: ISO from ClinVar PMID:25741868
- Acsl4: ISO from ClinVar PMID:25741868
- Cplane1: ISO from ClinVar PMID:16199547
- Brwd3: ISO from ClinVar PMID:36937954
- Prss12: ISO from ClinVar PMID:25741868
- Gjc2: ISO from ClinVar PMID:25741868
- Arf3: ISO from ClinVar PMID:25741868
- Sox5: ISO from ClinVar PMID:25741868
- Slc25a13: ISO from ClinVar PMID:11153906
- Asah1: ISO from ClinVar PMID:25741868
- Drd2: ISO from CTD PMID:21592505
- Chd4: ISO from ClinVar PMID:25741868; ISO from CTD PMID:30559488
- Actg1: ISO from ClinVar PMID:25741868
- Fbxl4: ISO from ClinVar PMID:23993193
- Ush2a: ISO from ClinVar PMID:10729113
- Ndufa10: ISO from ClinVar PMID:25741868
- Slc6a1: ISO from ClinVar PMID:25363768
- Grin2d (glutamate receptor, ionotropic, NMDA2D (epsilon 4)): ISO from ClinVar PMID:25741868
- Wdr45: ISO from ClinVar PMID:23176820
- Ndufaf8: ISO from ClinVar PMID:25741868
- Arv1 (ARV1 homolog, fatty acid homeostasis modulator): ISO from ClinVar PMID:25741868
- Hdac8: ISO from ClinVar PMID:20301283
- Togaram1: ISO from ClinVar PMID:32453716
- Cenpf: ISO from ClinVar PMID:25741868
- Plekhg5 (pleckstrin homology and RhoGEF domain containing G5): ISO from ClinVar PMID:25741868
- Son: ISO from ClinVar PMID:25741868
- Comp: ISO from ClinVar PMID:25741868
- Lrig2: ISO from ClinVar PMID:25741906
- Ube2i: ISO from ClinVar PMID:25741868
- Nfia (nuclear factor I/A): ISO from ClinVar PMID:25741868
- Cyfip2: ISO from ClinVar PMID:21107423
- Tbck: ISO from ClinVar PMID:16199547
- Gatm: ISO from ClinVar PMID:25741868
- Oca2: ISO from ClinVar PMID:12713581
- As3mt: ISO from CTD PMID:28235556
- Foxp1: ISO from ClinVar PMID:16199547
- Irf2bpl: ISO from ClinVar PMID:25741868
- Upf3b: ISO from ClinVar PMID:16199547
- Kdm6b: ISO from ClinVar PMID:25741868
- Tbcd (tubulin-specific chaperone d): ISO from ClinVar PMID:25741868; ISO from CTD PMID:27666370
- Mto1: ISO from ClinVar PMID:22608499
- Aloxe3: ISO from ClinVar PMID:16116617
- Bsn (bassoon): ISO from ClinVar PMID:25741868
- Atp6v0a1: ISO from ClinVar PMID:25741868
- Kdm4b: ISO from ClinVar PMID:25741868
- Fars2 (phenylalanine-tRNA synthetase 2, mitochondrial): ISO from ClinVar PMID:25741868
- Xrcc4 (X-ray repair complementing 4): ISO from ClinVar PMID:25741868
- Eef1b2: ISO from ClinVar PMID:25741868
- Sema3c: ISO from ClinVar PMID:25741868
- Kcnq5: ISO from ClinVar PMID:25741868
- Ppt1: ISO from ClinVar PMID:10191107
- Kmt2a: ISO from ClinVar PMID:22795537
- Sacs: ISO from ClinVar PMID:18465152
- Zmym2: ISO from ClinVar PMID:25741868
- Pax6: ISO from ClinVar PMID:12634864
- Trmu: ISO from ClinVar PMID:19732863
- Krit1: ISO from ClinVar PMID:25741868
- Ap2s1 (adaptor-related protein complex 2, sigma 1 subunit): ISO from ClinVar PMID:25741868
- Adk: ISO from ClinVar PMID:25741868
- Slc6a8: ISO from CTD PMID:11326334; ISO from ClinVar PMID:16199547
- Tgfbr2: ISO from ClinVar PMID:16928994
- Rac3: ISO from ClinVar PMID:25741868
- Ocln: ISO from ClinVar PMID:25741868
- Pak3 (p21 (RAC1) activated kinase 3): ISO from ClinVar PMID:25741868
- Tmprss3: ISO from ClinVar PMID:11907649
- Calm1: ISO from ClinVar PMID:25741868
- Tuba1a: IMP PMID:22101068; ISO from ClinVar PMID:18414213
- Scn3a: ISO from ClinVar PMID:25741868
- Tbc1d24: ISO from ClinVar PMID:23526554
- Smarcal1 (SNF2 related chromatin remodeling ATPase like 1): ISO from ClinVar PMID:25741868
- Stt3a (STT3, subunit of the oligosaccharyltransferase complex, homolog A (S. cerevisiae)): ISO from ClinVar PMID:25741868
- Kcnd1 (potassium voltage-gated channel, Shal-related family, member 1): ISO from ClinVar PMID:25741868
- Setd1a: ISO from ClinVar PMID:25741868
- Rere: ISO from ClinVar PMID:25741868
- Chd7: ISO from ClinVar PMID:16400610
- Naa10: ISO from ClinVar PMID:25741868
- Acad8: ISO from ClinVar PMID:25741868
- Kdm5c: ISO from ClinVar PMID:15586325
- Caprin1: ISO from ClinVar PMID:25741868
- Tango2: ISO from ClinVar PMID:25741868
- Trip12: ISO from ClinVar PMID:25741868
- Stxbp1: ISO from ClinVar PMID:18414213
- Ofd1: ISO from ClinVar PMID:25741868
- Trappc9: ISO from ClinVar PMID:25741868
- Adsl: ISO from ClinVar PMID:10090474
- Atp7a (ATPase, copper transporting, alpha polypeptide): ISO from ClinVar PMID:18414213
- Pacs1: ISO from ClinVar PMID:25741868
- Ryr1: ISO from ClinVar PMID:11575529
- Rhox10: ISO from ClinVar PMID:21681106
- Kidins220: ISO from ClinVar PMID:25741868
- Pak1: ISO from ClinVar PMID:25741868
- Bmper: ISO from ClinVar PMID:25741868
- Smarca2: ISO from ClinVar PMID:22366787
- Glb1: ISO from ClinVar PMID:16314480
- Cnksr2 (connector enhancer of kinase suppressor of Ras 2): ISO from ClinVar PMID:25223753
- Med13l: ISO from ClinVar PMID:25712080
- Ugp2: ISO from ClinVar PMID:25741868
- Atp5f1a (ATP synthase F1 subunit alpha): ISO from ClinVar PMID:23599390
- Alg8 (ALG8 alpha-1,3-glucosyltransferase): ISO from ClinVar PMID:25741868
- Cnot3: ISO from ClinVar PMID:25741868
- Tsen15: ISO from ClinVar PMID:25741868
- Hace1: ISO from ClinVar PMID:25741868
- Fra10ac1: ISO from ClinVar PMID:25741868
- Lama1: ISO from ClinVar PMID:16199547
- Slc25a46: ISO from ClinVar PMID:25741868
- Srcap: ISO from ClinVar PMID:23621943
- Pitx2 (paired-like homeodomain transcription factor 2): ISO from ClinVar PMID:28492532
- Tsc2: ISO from ClinVar PMID:17576681
- Gabra1: ISO from ClinVar PMID:25741868
- Sting1 (stimulator of interferon response cGAMP interactor 1): ISO from ClinVar PMID:25741868
- Ttc19: ISO from ClinVar PMID:25741868
- Stambp: ISO from CTD PMID:23542699
- Mocs1: ISO from ClinVar PMID:25741868
- Dnmt3a: ISO from ClinVar PMID:24614070
- Kdm6a: ISO from ClinVar PMID:23076834
- Kmt2d: ISO from ClinVar PMID:21280141
- Map2k1: ISO from ClinVar PMID:17366577
- Myh7: ISO from ClinVar PMID:10862102
- Dmap1: ISO from ClinVar PMID:25741868
- Eprs1: ISO from ClinVar PMID:25741868
- Trp53rka: ISO from ClinVar PMID:25741868
- Adgrb1: ISO from ClinVar PMID:25741868
- Fat4: ISO from ClinVar PMID:25741868
- Macf1: ISO from ClinVar PMID:25741868
- Pura: ISO from ClinVar PMID:25439098
- Slc52a3: ISO from ClinVar PMID:21512156
- Diaph1 (diaphanous related formin 1): ISO from ClinVar PMID:28492532
- Cdkl5: ISO from ClinVar PMID:18414213
- Pex1: ISO from ClinVar PMID:25741868
- Ezh1: ISO from ClinVar PMID:25741868
- Ank2: ISO from ClinVar PMID:25741868
- Ctnnb1: ISO from ClinVar PMID:22142829
- Ski (ski proto-oncogene): ISO from ClinVar PMID:19114989
- Nrxn1: ISO from ClinVar PMID:25741868
- Cacna2d1: ISO from ClinVar PMID:25741868
- Vwa8: ISO from ClinVar PMID:34660594
- Trpc5 (transient receptor potential cation channel, subfamily C, member 5): ISO from ClinVar PMID:25741868
- Kctd7: ISO from ClinVar PMID:25741868
- Ednrb: ISO from ClinVar PMID:25741868
- Ahi1: ISO from ClinVar PMID:28492532
- Ap4s1: ISO from ClinVar PMID:16199547
- Brsk2: ISO from ClinVar PMID:25741868
- mt-Co3: ISO from ClinVar PMID:28027978
- Cars2 (cysteinyl-tRNA synthetase 2, mitochondrial): ISO from ClinVar PMID:25741868
- Pycr1: ISO from ClinVar PMID:19648921
- Commd8: ISO from ClinVar PMID:25741868
- F8 (coagulation factor VIII): ISO from ClinVar PMID:25741868
- H4c14 (H4 clustered histone 14): ISO from ClinVar PMID:25741868
- Dok7: ISO from ClinVar PMID:16917026
- Fuca1: ISO from ClinVar PMID:10094192
- Cradd: ISO from ClinVar PMID:25741868
- Ctnna1 (catenin alpha 1): ISO from ClinVar PMID:25741868
- Ebf3: ISO from ClinVar PMID:25741868
- Grcc10 (gene rich cluster, C10 gene): ISO from ClinVar PMID:21937992
- Pdcd10: ISO from ClinVar PMID:24689081
- Gria4 (glutamate receptor, ionotropic, AMPA4 (alpha 4)): ISO from ClinVar PMID:25741868
- Megf10: ISO from ClinVar PMID:25741868
- Neurog3: ISO from ClinVar PMID:25741868
- Ids (iduronate 2-sulfatase): ISO from ClinVar PMID:11858372
- Cyp11b2: ISO from ClinVar PMID:12788848
- Selenon (selenoprotein N): ISO from ClinVar PMID:12192640
- Dhdds: ISO from ClinVar PMID:25741868
- Sp9: ISO from ClinVar PMID:25741868
- Dnm1: ISO from ClinVar PMID:25741868
- Slc5a6: ISO from ClinVar PMID:25741868
- Klhl20: ISO from ClinVar PMID:25741868
- Dym: ISO from ClinVar PMID:12491225
- Spg11 (SPG11, spatacsin vesicle trafficking associated): ISO from ClinVar PMID:19105190
- Amer1: ISO from ClinVar PMID:19079258
- Gria3: ISO from ClinVar PMID:20716669
- Pde11a: ISO from ClinVar PMID:16767104
- Eftud2: ISO from ClinVar PMID:24999515
- Dip2c: ISO from ClinVar PMID:25741868
- Scamp5: ISO from ClinVar PMID:25741868
- Slc26a4 (solute carrier family 26, member 4): ISO from ClinVar PMID:10700480
- Alg14: ISO from ClinVar PMID:25741868
- Spart: ISO from ClinVar PMID:18413476
- Arx: ISO from ClinVar PMID:25741868
- Cntn6: ISO from ClinVar PMID:21681106
- Shank2: ISO from ClinVar PMID:25741868
- Aldh5a1 (aldhehyde dehydrogenase family 5, subfamily A1): ISO from ClinVar PMID:17576681
- Cacna1h: ISO from ClinVar PMID:25741868
- Ankrd17: ISO from ClinVar PMID:25741868
- Echdc1: ISO from ClinVar PMID:25741868
- Zfp142: ISO from ClinVar PMID:25741868
- Gm25541: ISO from ClinVar PMID:25741868
- Tmprss9: ISO from ClinVar PMID:25741868
- Gria1: ISO from ClinVar PMID:23033978
- Vac14: ISO from ClinVar PMID:25741868
- P3h2: ISO from ClinVar PMID:24172257
- Csf1r: ISO from ClinVar PMID:22197934
- Pigb: ISO from ClinVar PMID:25741868
- Kif14: ISO from ClinVar PMID:25741868
- Hexb (hexosaminidase B): ISO from ClinVar PMID:16199547
- Fam177a: ISO from ClinVar PMID:25741868
- Cog8: ISO from ClinVar PMID:25741868
- Ret: ISO from ClinVar PMID:24336963
- Kcnq2: ISO from ClinVar PMID:12742592; ISO from CTD PMID:20805988
- Bcap31: ISO from ClinVar PMID:25741868
- Mapk3: ISO from CTD PMID:30559488
- Mib1: ISO from ClinVar PMID:25741868
- Kars1: ISO from ClinVar PMID:25741868
- Man2b1: ISO from ClinVar PMID:15035660
- Nfib: ISO from ClinVar PMID:25741868
- Ntrk2: ISO from CTD PMID:15494731; ISO from ClinVar PMID:25741868
- Setd1b: ISO from ClinVar PMID:25741868
- Stx1b: ISO from ClinVar PMID:25362483
- Kdm3b: ISO from ClinVar PMID:25741868
- Idua: ISO from ClinVar PMID:12203999
- Scn1b: ISO from ClinVar PMID:19710327
- Smpd1: ISO from ClinVar PMID:28492532
- Wac (WW domain containing adaptor with coiled-coil): ISO from ClinVar PMID:23033978
- Spink5: ISO from ClinVar PMID:25741868
- Gfer: ISO from ClinVar PMID:25741868
- Slc2a1 (solute carrier family 2 (facilitated glucose transporter), member 1): ISO from CTD PMID:10980529; ISO from ClinVar PMID:10980529
- Dpyd (dihydropyrimidine dehydrogenase): ISO from ClinVar PMID:10071185
- Mtfmt (mitochondrial methionyl-tRNA formyltransferase): ISO from ClinVar PMID:21907147
- Chd3: ISO from ClinVar PMID:22495309
- Zfp592: ISO from ClinVar PMID:25741868
- Trit1: ISO from ClinVar PMID:25741868
- Smarcd1: ISO from ClinVar PMID:25741868
- Slc33a1: ISO from CTD PMID:22243965
- Cul4b: ISO from ClinVar PMID:10978355
- Fasn: ISO from ClinVar PMID:25741868
- Zfp26: ISO from ClinVar PMID:25741868
- Ptpn11: ISO from ClinVar PMID:11704759
- mt-Tv: ISO from ClinVar PMID:28027978
- Kdm5b: ISO from ClinVar PMID:25741868
- Map2k2: ISO from ClinVar PMID:17366577
- Necap1: ISO from ClinVar PMID:25741868
- Gigyf1: ISO from ClinVar PMID:25741868
- Arcn1: ISO from ClinVar PMID:25741868
- Umps: ISO from ClinVar PMID:25741868
- Ltbp4: ISO from ClinVar PMID:19836010
- Notch2: ISO from ClinVar PMID:25741868
- Thoc6: ISO from ClinVar PMID:18414213
- Ago1: ISO from ClinVar PMID:25741868
- Ogt: ISO from ClinVar PMID:12724313
- Atn1: ISO from ClinVar PMID:25741868
- Trio: ISO from ClinVar PMID:10652265
- Plaa: ISO from ClinVar PMID:16199547
- Aff3: ISO from ClinVar PMID:25741868
- Sptbn4: ISO from ClinVar PMID:25741868
- Pcgf2: ISO from ClinVar PMID:25533962
- Pkd1 (polycystin 1, transient receptor potential channel interacting): ISO from ClinVar PMID:11967008
- Ctcf: ISO from ClinVar PMID:25741868
- Wdr62 (WD repeat domain 62): ISO from ClinVar PMID:18414213
- Isca2: ISO from ClinVar PMID:25539947
- Sox11: ISO from ClinVar PMID:25741868
- Dhx36: ISO from ClinVar PMID:25741868
- Pla2g6: ISO from ClinVar PMID:18414213
- Cnot1: ISO from ClinVar PMID:25741868
- Sucla2: ISO from ClinVar PMID:25741868
- Gdi1: ISO from ClinVar PMID:25741868
- Kat14: ISO from ClinVar PMID:26539891
- Nus1: ISO from ClinVar PMID:25741868
- Tlk2: ISO from ClinVar PMID:25741868
- Csnk2b: ISO from ClinVar PMID:25741868
- Smarcc2: ISO from ClinVar PMID:25741868
- Aco2: ISO from ClinVar PMID:25741868
- Hcfc1: ISO from ClinVar PMID:17576681
- Wdr20 (WD repeat domain 20): ISO from ClinVar PMID:25741868
- Afg2a: ISO from ClinVar PMID:25741868
- Vars2: ISO from ClinVar PMID:12345
- Fam20c: ISO from ClinVar PMID:25741868
- Erf: ISO from ClinVar PMID:25741868
- Ywhae: ISO from ClinVar PMID:25741868
- Brat1: ISO from ClinVar PMID:22279524
- Hgd: ISO from ClinVar PMID:10594001
- Opa1: ISO from ClinVar PMID:17722006
- Raf1: ISO from ClinVar PMID:17603482
- Trp63: ISO from ClinVar PMID:10535733
- Piezo2 (piezo-type mechanosensitive ion channel component 2): ISO from ClinVar PMID:24726473
- Morc2a: ISO from ClinVar PMID:25741868
- Tubb2a: ISO from ClinVar PMID:25741868
- Nsd2: ISO from ClinVar PMID:23823660
- Atad3a: ISO from ClinVar PMID:25741868
- Atrx: ISO from ClinVar PMID:10632111
- Etfdh: ISO from ClinVar PMID:19758981
- Dll1: ISO from ClinVar PMID:25741868
- Creld1: ISO from ClinVar PMID:25741868
- Nfix: ISO from ClinVar PMID:25741868
- Zfp536: ISO from ClinVar PMID:25741868
- Cyp2u1: ISO from ClinVar PMID:23176821
- Pogz: ISO from ClinVar PMID:21518873
- Ptpn23: ISO from ClinVar PMID:25741868
- Col4a1: ISO from ClinVar PMID:17078022
- Cwc27: ISO from ClinVar PMID:25741868
- Lrp4: ISO from ClinVar PMID:25741868
- Tctn3: ISO from ClinVar PMID:25741868
- Eif2b3 (eukaryotic translation initiation factor 2B, subunit 3): ISO from ClinVar PMID:25741868
- Dhtkd1: ISO from ClinVar PMID:25741868
- Braf: ISO from ClinVar PMID:11313766
- Steep1: ISO from ClinVar PMID:25741868
- Snx14: ISO from ClinVar PMID:25439728
- Gldc: ISO from ClinVar PMID:10873393
- Prmt7: ISO from ClinVar PMID:25741868
- Polr3b: ISO from ClinVar PMID:22036172
- Dhx30: ISO from ClinVar PMID:25741868
- Atp2b3: ISO from ClinVar PMID:25741868
- Unc45a: ISO from ClinVar PMID:25741868
- Dennd5a: ISO from ClinVar PMID:28492532
- Qars1: ISO from ClinVar PMID:24656866
- Gli3: ISO from ClinVar PMID:25741868
- Nhlrc1: ISO from ClinVar PMID:12958597
- Adcy5: ISO from ClinVar PMID:11310626
- Fgfr2 (fibroblast growth factor receptor 2): ISO from ClinVar PMID:11390973
- Rttn: ISO from ClinVar PMID:28492532
- Tubb5: ISO from ClinVar PMID:25741868
- H3f3a: ISO from ClinVar PMID:25741868
- Pdgfrb (platelet derived growth factor receptor, beta polypeptide): ISO from ClinVar PMID:25741868
- Nbea: ISO from ClinVar PMID:25741868
- Mapk8ip3: ISO from ClinVar PMID:25741868
- Syt2: ISO from ClinVar PMID:25192047
- Ash1l: ISO from ClinVar PMID:25741868
- Kdm1a: ISO from ClinVar PMID:25741868
- Kcnc1: ISO from ClinVar PMID:25741868
- Zfhx3: ISO from ClinVar PMID:25741868
- Cacna1d: ISO from ClinVar PMID:25741868
- Poc1a: ISO from ClinVar PMID:25741868
- Sart3: ISO from ClinVar PMID:37296101
- Polg: ISO from ClinVar PMID:11431686; ISO from ClinVar PMID:11555352
- mt-Atp6 (ATP synthase 6, mitochondrial): ISO from ClinVar PMID:25741868
- Dlg4: ISO from ClinVar PMID:25741868
- Msto1: ISO from ClinVar PMID:25741868
- Chd2: ISO from ClinVar PMID:23708187
- Bptf: ISO from ClinVar PMID:25741868
- Mttp: ISO from ClinVar PMID:25741868
- Glud1: ISO from ClinVar PMID:10636977
- Cpt2: ISO from ClinVar PMID:10090476
- Set: ISO from ClinVar PMID:25741868
- Trps1: ISO from ClinVar PMID:11112658
- Dync1h1: ISO from ClinVar PMID:18466635
- Trrap: ISO from ClinVar PMID:25741868
- Nalcn: ISO from ClinVar PMID:25683120
- Pafah1b1: ISO from ClinVar PMID:10441340
- Foxred1: ISO from ClinVar PMID:22200994
- Asxl1: ISO from ClinVar PMID:16412590
- Igf1r: ISO from ClinVar PMID:22309212
- Cacna1a: ISO from ClinVar PMID:10371528
- Phactr1: ISO from ClinVar PMID:25741868
- Polr3h: ISO from ClinVar PMID:25741868
- Dsp: ISO from ClinVar PMID:25741868
- Kmt5b: ISO from ClinVar PMID:25741868
- Pank2: ISO from ClinVar PMID:11479594
- Polr2a: ISO from ClinVar PMID:25741868
- Pkp2: ISO from ClinVar PMID:17010805
- Alg1 (ALG1 chitobiosyldiphosphodolichol beta-mannosyltransferase): ISO from ClinVar PMID:25741868
- Kat2a: ISO from ClinVar PMID:25741868
- Mast3: ISO from ClinVar PMID:25741868
- Acta2: ISO from ClinVar PMID:15138499
- Gnb5 (guanine nucleotide binding protein (G protein), beta 5): ISO from ClinVar PMID:25741868
- Kmt2b: ISO from ClinVar PMID:25741868
- Afg3l2: ISO from ClinVar PMID:25741868

Genes annotated directly: ISO from ClinVar (136):
Aar2, Adcy2, Adgrv1, Agtpbp1, Akt3, Ank3, Arfgef2, Aspm, Atp1b1, Atp2b2, Basp1, Baz2b, Bcas3, Bfsp2, Bmp2, Borcs5, Ca8, Cacna1i, Cd46, Cdh4, Cdon, Chchd4, Chd1, Cntn2, Cog4,
Col27a1, Crym, Cux1, Cyb5r3, Ddx5, Dhfr, Dhx9, Dlgap2, Dock3, Dph1, Dse, Eif2s3x, Eif4a2, Eif5a, Elavl2, Eps8, Fat3, Fhip2a, Fitm2, Fmr1, Foxp4, Gnai1, Gpd1, Gpr85, Grn,
Gtpbp3, Gys2, Herc2, Hivep2, Htr2c, Iars1, Ift140, Igdcc4, Ikzf1, Ints1, Intu, Jade2, Jarid2, Kcnk3, Kpna4, Las1l, Lingo1, Lrp1b, Lrpprc, Matn4, Mbd5, Med23, Msl2, Myo3a, Myo9a,
Naa30, Ncor1, Nemf, Nfe2l1, Nkap, Notch1, Npr2, Nr2f1, Nr2f2, Nrp2, Otud7a, Papss1, Pax5, Pclo, Pcnt, Pde10a, Pelp1, Phf6, Phf8, Pibf1, Pik3ap1, Pip5k1c, Plxnb3, Pqbp1, Prkce,
Prps1, Ptpn4, Ptprt, Pum1, Ranbp2, Rbpj, Rpl10, Rps6kc1, Rubcn, Scaper, Scyl1, Senp7, Sim1, Sim2, Smarca5, Snrnp200, Snrnp70, Spast, Stat1, Syngap1, Tgds, Tmem63b, Tomm7, Trmt10c, Tti2,
Ubn2, Ubr7, Unc13b, Usp7, Vars1, Wnt7a, Yy1, Zbtb20, Zfp711, Zfp865, Zic1

Further genes annotated to more specific terms (79):
- Nfe2l2 (nuclear factor, erythroid derived 2, like 2)
- Sptbn2 (spectrin beta, non-erythrocytic 2)
- Il12rb2 (interleukin 12 receptor, beta 2)
- Stat2 (signal transducer and activator of transcription 2)
- Ercc2 (excision repair cross-complementing rodent repair deficiency, complementation group 2)
- Neurog1 (neurogenin 1)
- Farsa (phenylalanyl-tRNA synthetase, alpha subunit)
- Lrrk1 (leucine-rich repeat kinase 1)
- Agrn (agrin)
- Fgfr1 (fibroblast growth factor receptor 1)
- Sephs1 (selenophosphate synthetase 1)
- Adgrl1 (adhesion G protein-coupled receptor L1)
- Eef2 (eukaryotic translation elongation factor 2)
- Cars1 (cysteinyl-tRNA synthetase 1)
- BC031181 (cDNA sequence BC031181)
- Ikzf2 (IKAROS family zinc finger 2)
- Exoc2 (exocyst complex component 2)
- Tsen54 (tRNA splicing endonuclease subunit 54)
- Pi4ka (phosphatidylinositol 4-kinase alpha)
- Oxr1 (oxidation resistance 1)
- Rps23 (ribosomal protein S23)
- Dicer1 (dicer 1, ribonuclease type III)
- Kif21a (kinesin family member 21A)
- Pam16 (presequence translocase-asssociated motor 16)
- Wls (wntless WNT ligand secretion mediator)
- Usp18 (ubiquitin specific peptidase 18)
- Cdk5 (cyclin dependent kinase 5)
- Nusap1 (nucleolar and spindle associated protein 1)
- Gsx2 (GS homeobox 2)
- Syne1 (spectrin repeat containing, nuclear envelope 1)
- Adamtsl2 (ADAMTS-like 2)
- Manf (mesencephalic astrocyte-derived neurotrophic factor)
- Brf1 (BRF1, RNA polymerase III transcription initiation factor 90 kDa subunit)
- Tmlhe (trimethyllysine hydroxylase, epsilon)
- Irak1bp1 (interleukin-1 receptor-associated kinase 1 binding protein 1)
- Zfp148 (zinc finger protein 148)
- Colec11 (collectin sub-family member 11)
- Colec10 (collectin sub-family member 10)
- Flvcr1 (feline leukemia virus subgroup C cellular receptor 1)
- Trnt1 (tRNA nucleotidyl transferase, CCA-adding, 1)
- Fto (FTO alpha-ketoglutarate dependent dioxygenase)
- Arpc4 (actin related protein 2/3 complex, subunit 4)
- Clcn7 (chloride channel, voltage-sensitive 7)
- Osm (oncostatin M)
- Slf2 (SMC5-SMC6 complex localization factor 2)
- Rala (Ras like proto-oncogene A)
- Farsb (phenylalanyl-tRNA synthetase, beta subunit)
- Masp1 (MBL associated serine protease 1)
- Sh3pxd2b (SH3 and PX domains 2B)
- Cacna2d2 (calcium channel, voltage-dependent, alpha 2/delta subunit 2)
- Prdm13 (PR domain containing 13)
- Kctd3 (potassium channel tetramerisation domain containing 3)
- Zfp462 (zinc finger protein 462)
- Exosc3 (exosome component 3)
- Tkt (transketolase)
- Adh5 (alcohol dehydrogenase 5 (class III), chi polypeptide)
- Spag1 (sperm associated antigen 1)
- Heatr5b (HEAT repeat containing 5B)
- Tet3 (tet methylcytosine dioxygenase 3)
- Ano3 (anoctamin 3)
- Tsen2 (tRNA splicing endonuclease subunit 2)
- Lrrc32 (leucine rich repeat containing 32)
- Golga2 (golgin A2)
- Kcnj6 (potassium inwardly-rectifying channel, subfamily J, member 6)
- Qrich1 (glutamine-rich 1)
- Dph5 (diphthamide biosynthesis 5)
- Praf2 (PRA1 domain family 2)
- Ube4a (ubiquitination factor E4A)
- Ints8 (integrator complex subunit 8)
- Nubpl (nucleotide binding protein-like)
- Copb2 (COPI coat complex subunit beta 2)
- Knstrn (kinetochore-localized astrin/SPAG5 binding)
- Hsd17b4 (hydroxysteroid (17-beta) dehydrogenase 4)
- Coasy (Coenzyme A synthase)
- Fzd3 (frizzled class receptor 3)
- Med11 (mediator complex subunit 11)
- Tubgcp2 (tubulin, gamma complex component 2)
- Ctbp1 (C-terminal binding protein 1)
- Kcna4 (potassium voltage-gated channel, shaker-related subfamily, member 4)
